Organism: Homo sapiens
Source: ChEA3 tissue library, fibroblast
Content: genes co-expressed with the factor in samples of this tissue

Co-expressed genes (300):
SUZ12P1 ZNF320 TRIML2 ZNF66 CD3G B3GALT1 GPLD1 TRIM72 AC091493.1 CDKL1 SLC26A4 SFI1 CELF5 ZNF652 H2BC26 PPIL6 CACNA1D HIF3A DPP6 LMO3 ERBB3 USF1 ZNF397 LLNLF-187D8.1 MDGA2
ZNF414 C16orf54 ZNF333 METTL16 ZNF891 STK31 RP11-451G4.2 RHD DAW1 RSRC1 SCUBE1 ZSWIM1 GPR35 SLC25A48 CFAP157 CCNC CNR2 FAM124A PGBD4 RPS3AP46 ACVR2B LTB4R MS4A2 LRRC37A PATJ
ZNF578 TIPE1 ALG14 CACNA1A EMX2 MARVELD3 PCDH17 RND2 U2AF1L4 ANO5 POU2F3 HTATSF1P1 SULT1A1 KCNMB1 HOOK2 HMGN1P14 ANKRD13D MTHFD2P1 ZNG1E RREB1 NIFKP4 XKR4 ZNF268 PIGX AMER3
MPZL3 GCM1 ADNP RP11-44M6.3 CEP152 DNASE1 MOGAT3 ZNF527 DLX6 DAAM1 FZD3 UBTFL11 MIA2 RP1-34L19.1 PDE11A PCDHB1 DOK2 PIAS2 DNMT3A FAM76A NEK5 TRIM41 ABCD4 PKP2 ZBTB25
LRRC4C AC083899.1 MAP3K9 RAB12 RP11-503N18.5 RP11-10O17.1 DCLRE1C GPATCH2 CELF4 KXD1 ZDHHC15 SLC29A4 RP11-628J14.1 SERAC1 JADE1 LGI1 ELAVL3 GDPGP1 LYPD4 SLC35F1 RSKR TTC39C SPATA4 EFR3B CACNA1E
HNRNPA1P54 STRIP2 RAB2B FAR2P1 ZBTB20 STARD9 SLITRK4 SACK1F RNFT2 BTBD7P1 CD226 CEBPZOS FBXO48 ARID3A ZNF506 SRSF4 CNKSR2 MON1B SIX3 GRM3 NOCT TNRC6B ZNF200 GPALPP1 ANKS4B
SRGAP2B MYH7B ZC2HC1C RBFOX3 FAM234B RABGGTB SHROOM1 FOXP2 KLHL30 INTS6 RP11-111M22.2 C6orf132 STXBP4 MS4A10 TIMM50 RGS9 EYA1 ATP8A2 POU2F1 LANCL3 PCDHGB6 CCDC141 PPM1N TNIP3 RP11-350G24.2
ZYG11A NPAS3 ITGAX SH2D3A FBXL17 PER2 KCNJ15 ZNF121 PAIP2B GPR157 HOMER2 KCNJ3 NANOG CTD-2062F14.2 PEAK3 SAMD12 PPP1R9A KLHL33 OPRK1 C9orf78 CHST6 ACSF3 HAUS5 SHOX MEIOC
FANCD2 CCR4 MSX1 CECR2 ZNF462 DCUN1D3 BCDIN3D ZNF546 RBMX TNFRSF25 LIPH ZNF285 FGF12 SYT12 RP11-154D6.2 CCDC180 SPATA17 HINT3 STAG2 GNPTAB KHDRBS2 FHIP1A AFMID ZNF280B FMR1
ARHGEF26 AC000367.1 ZNF70 PTGIR RAB11FIP4 RP5-994D16.11 ZNF778 GJD2 SLC16A10 BTN3A2 GRIA4 FILIP1 SHISA9 ADGRV1 HNF1B BROX ROR1 DR1 ZNF850 AC074141.3 KB-1980E6.2 SALL4 HNRNPA1P40 MED12L FCGR2A
FUT2 HLA-DQA1 AC002429.5 DCP1A RP11-113I24.1 RIMS2 CHD7 ASRGL1 ZNF519 MIGA1 SPINT2 EFCAB11 CCNDBP1 ZNF284 NOL9 EMP2 MIX23 SP110 ZNF570 ICA1L FOXB1 RAD52 KIAA1210 TNFSF13B RND1
ZNF525 BPNT1 SKIDA1 PTAFR PLAG1 MGAT4C MIR1915HG CRPPA CORO2A MMACHC GPR85 RRN3P3 ELAPOR1 WNK3 ABC7-42418200C9.1 PPIAL4G VRK3 ADD2 CADPS GPR83 NOL4 CSF2RA KAT8 CCNL1 IL5RA

Transcription factor: ZNF483 (zinc finger protein 483)
